# Hypoxia

Organism: Mus musculus
Source: Rat Genome Database disease ontology annotations
Evidence codes: IDA direct assay; IEP expression pattern; IMP mutant phenotype; ISO sequence orthology

Sub-optimal OXYGEN levels in the ambient air of living organisms.

Genes annotated directly (88):
- Acadvl (acyl-Coenzyme A dehydrogenase, very long chain): ISO from CTD PMID:18258771
- Aco1 (aconitase 1): ISO PMID:26319559
- Actb (actin, beta): ISO from CTD PMID:19579223
- Adk (adenosine kinase): ISO from CTD PMID:19579223
- Ahcy (S-adenosylhomocysteine hydrolase): ISO from CTD PMID:19579223
- Aldh1l1 (aldehyde dehydrogenase 1 family, member L1): ISO from CTD PMID:19579223
- Aldob (aldolase B, fructose-bisphosphate): ISO from CTD PMID:19579223
- Apoa1 (apolipoprotein A-I): ISO from CTD PMID:18258771
- Asl (argininosuccinate lyase): ISO PMID:20567615
- Ass1 (argininosuccinate synthetase 1): ISO PMID:20567615
- Atf4 (activating transcription factor 4): ISO from CTD PMID:14604972
- Atp5f1a (ATP synthase F1 subunit alpha): ISO PMID:22401655
- Atp5f1b (ATP synthase F1 subunit beta): ISO from CTD PMID:19579223
- Bdnf (brain derived neurotrophic factor): ISO from CTD PMID:16553631
- C1qtnf7 (C1q and tumor necrosis factor related protein 7): IEP PMID:40504501
- Ca9 (carbonic anhydrase 9): ISO from CTD PMID:16954440
- Casp3 (caspase 3): ISO PMID:18466900
- Casr (calcium-sensing receptor): ISO PMID:22098336
- Ccl2 (C-C motif chemokine ligand 2): ISO PMID:20813992
- Cpa2 (carboxypeptidase A2, pancreatic): ISO from CTD PMID:19579223
- Cpt1a (carnitine palmitoyltransferase 1a, liver): treatment, ISO PMID:33310031
- Crp (C-reactive protein, pentraxin-related): ISO PMID:21199168
- Cs (citrate synthase): ISO from CTD PMID:19579223
- Dgkz (diacylglycerol kinase zeta): ISO PMID:24893663
- Egr1 (early growth response 1): ISO from CTD PMID:12468449
- Elp1 (elongator complex protein 1): ISO PMID:22798194
- Esd (esterase D/formylglutathione hydrolase): ISO from CTD PMID:19579223
- Fundc1 (FUN14 domain containing 1): IEP PMID:22267086 | severity, IMP PMID:27995894
- Gapdh (glyceraldehyde-3-phosphate dehydrogenase): ISO from CTD PMID:19579223
- Gnas (GNAS complex locus): ISO from CTD PMID:20862257
- Gpx3 (glutathione peroxidase 3): ISO PMID:24842778
- Grin1 (glutamate receptor, ionotropic, NMDA1 (zeta 1)): ISO PMID:21319220; ISO PMID:30928461
- Grin2a (glutamate receptor, ionotropic, NMDA2A (epsilon 1)): ISO PMID:21319220; ISO PMID:30928461
- Grin2b (glutamate receptor, ionotropic, NMDA2B (epsilon 2)): ISO PMID:21319220; ISO PMID:30928461 | treatment, ISO PMID:24718106
- Grin2c (glutamate receptor, ionotropic, NMDA2C (epsilon 3)): ISO PMID:21319220
- Grin2d (glutamate receptor, ionotropic, NMDA2D (epsilon 4)): ISO PMID:21319220
- Grin3a (glutamate receptor ionotropic, NMDA3A): ISO PMID:21319220; ISO PMID:30928461
- Hp (haptoglobin): ISO PMID:3094379
- Hsf1 (heat shock factor 1): ISO PMID:22156356
- Hspa1b (heat shock protein family A (Hsp70) member 1B): ISO from CTD PMID:18258771
- Hspd1 (heat shock protein 1 (chaperonin)): ISO PMID:17439344
- Htr2a (5-hydroxytryptamine (serotonin) receptor 2A): ISO PMID:16362404
- Il4ra (interleukin 4 receptor, alpha): IEP PMID:19380795
- Ireb2 (iron responsive element binding protein 2): ISO PMID:26319559
- Itpr1 (inositol 1,4,5-trisphosphate receptor 1): ISO PMID:28072885
- Jak1 (Janus kinase 1): ISO PMID:14703438
- Jak3 (Janus kinase 3): ISO PMID:14703438
- Kcnab1 (potassium voltage-gated channel, shaker-related subfamily, beta member 1): IEP PMID:15890701
- Kdm3a (lysine (K)-specific demethylase 3A): ISO PMID:18538129
- Mb (myoglobin): ISO PMID:12530625
- Mme (membrane metallo endopeptidase): ISO PMID:11557598 | treatment, ISO PMID:11557598
- Mpo (myeloperoxidase): ISO from CTD PMID:8552434
- mt-Co1 (cytochrome c oxidase I, mitochondrial): treatment, ISO PMID:33310031
- mt-Co2 (cytochrome c oxidase II, mitochondrial): treatment, ISO PMID:33310031
- mt-Nd1 (NADH dehydrogenase 1, mitochondrial): treatment, ISO PMID:33310031
- mt-Nd2 (NADH dehydrogenase 2, mitochondrial): treatment, ISO PMID:33310031
- Nap1l1 (nucleosome assembly protein 1-like 1): ISO PMID:24893663
- Nap1l4 (nucleosome assembly protein 1-like 4): ISO PMID:24893663
- Nme1 (NME/NM23 nucleoside diphosphate kinase 1): ISO from CTD PMID:19579223
- Nos1 (nitric oxide synthase 1, neuronal): ISO from CTD PMID:10956627
- Nos3 (nitric oxide synthase 3, endothelial cell): ISO from CTD PMID:10956627
- Nppa (natriuretic peptide type A): ISO from CTD PMID:11311734
- Nppc (natriuretic peptide type C): ISO PMID:16677483
- Nrf1 (nuclear respiratory factor 1): treatment, ISO PMID:33310031
- Oxtr (oxytocin receptor): ISO PMID:18655887
- Pck2 (phosphoenolpyruvate carboxykinase 2 (mitochondrial)): ISO from CTD PMID:18258771
- Pdyn (prodynorphin): ISO from CTD PMID:11311734
- Pgf (placental growth factor): ISO PMID:17240241
- Plat (plasminogen activator, tissue): ISO from CTD PMID:25331496
- Pomc (pro-opiomelanocortin-alpha): ISO from CTD PMID:11311734
- Ppara (peroxisome proliferator activated receptor alpha): treatment, ISO PMID:33310031
- Ppargc1a (peroxisome proliferative activated receptor, gamma, coactivator 1 alpha): treatment, ISO PMID:33310031
- Ptgir (prostaglandin I receptor (IP)): IEP PMID:40504501
- Ptgs2 (prostaglandin-endoperoxide synthase 2): IEP PMID:19710084
- Rad51 (RAD51 recombinase): ISO PMID:21266355
- Rps14 (ribosomal protein S14): ISO from CTD PMID:18258771
- Rps2 (ribosomal protein S2): ISO from CTD PMID:18258771
- Sardh (sarcosine dehydrogenase): ISO from CTD PMID:19579223
- Serpinf1 (serine (or cysteine) peptidase inhibitor, clade F, member 1): ISO PMID:18331686
- Slc6a4 (solute carrier family 6 (neurotransmitter transporter, serotonin), member 4): ISO PMID:11259539
- Sod1 (superoxide dismutase 1, soluble): treatment, ISO PMID:21453737
- Sod2 (superoxide dismutase 2, mitochondrial): ISO from CTD PMID:18258771
- Sod3 (superoxide dismutase 3, extracellular): IDA PMID:15375030
- Stat5b (signal transducer and activator of transcription 5B): ISO PMID:16730240
- Tfam (transcription factor A, mitochondrial): treatment, ISO PMID:33310031
- Tfpi (tissue factor pathway inhibitor): ISO from CTD PMID:23727623
- Tkt (transketolase): ISO from CTD PMID:19579223
- Trpa1 (transient receptor potential cation channel, subfamily A, member 1): treatment, IMP PMID:24245768

Further genes annotated to more specific terms (6):
- Mmp13 (matrix metallopeptidase 13)
- Crh (corticotropin releasing hormone)
- Crhr2 (corticotropin releasing hormone receptor 2)
- Mmp1a (matrix metallopeptidase 1a (interstitial collagenase))
- Crhr1 (corticotropin releasing hormone receptor 1)
- Mmp1b (matrix metallopeptidase 1b (interstitial collagenase))

Identifier: DOID:9002669
Synonyms: Oxygen Deficiencies; Oxygen Deficiency
Parent terms: is a Respiratory Signs and Symptoms
Child terms with annotated genes: Fetal Hypoxia (8)
